spina bifida
Xenopus laevis, Alliance of Genome Resources disease annotations

A neural tube defect that is characterized by incomplete closing of the spine and membranes around the spinal cord during early development.

Identifier: DOID:0080016
Synonyms: cleft spine; open spine; rachischises; rachischisis; schistorrhachis; Spina Bifidas
Parent terms: is a neural tube defect
Child terms with annotated genes: myelomeningocele (2); meningocele (2)
Evidence codes: IEA electronic annotation

Associated genes (13):
- gli1.S (GLI family zinc finger 1 S homeolog): marker via orthology, IEA based on GLI1 (Hsa)
- apex1.S (APEX nuclease (multifunctional DNA repair enzyme) 1 S homeolog): implicated via orthology, IEA based on APEX1 (Hsa)
- mthfr.L (methylenetetrahydrofolate reductase (NAD(P)H) L homeolog): implicated via orthology, IEA based on MTHFR (Hsa)
- mthfd1.L (methylenetetrahydrofolate dehydrogenase (NADP+ dependent) 1, methenyltetrahydrofolate cyclohydrolase, formyltetrahydrofolate synthetase L homeolog): implicated via orthology, IEA based on MTHFD1 (Hsa)
- ptch1.S (patched 1 S homeolog): marker via orthology, IEA based on PTCH1 (Hsa)
- apex1.L (APEX nuclease (multifunctional DNA repair enzyme) 1 L homeolog): implicated via orthology, IEA based on APEX1 (Hsa)
- mtr.L (5-methyltetrahydrofolate-homocysteine methyltransferase L homeolog): implicated via orthology, IEA based on MTR (Hsa)
- gli1.L (GLI family zinc finger 1 L homeolog): marker via orthology, IEA based on GLI1 (Hsa)
- gli2.L (GLI family zinc finger 2 L homeolog): implicated via orthology, IEA based on GLI2 (Hsa)
- gli2.S (GLI family zinc finger 2 S homeolog): implicated via orthology, IEA based on GLI2 (Hsa)
- mtrr.L (5-methyltetrahydrofolate-homocysteine methyltransferase reductase L homeolog): implicated via orthology, IEA based on MTRR (Hsa)
- ptch1.L (patched 1 L homeolog): marker via orthology, IEA based on PTCH1 (Hsa)
- mthfr.S (methylenetetrahydrofolate reductase (NAD(P)H) S homeolog): implicated via orthology, IEA based on MTHFR (Hsa)

Further genes annotated to more specific terms (4):
- notch3.L (notch 3 L homeolog)
- notch3.S (notch 3 S homeolog)
- slc2a1.L (solute carrier family 2 (facilitated glucose transporter), member 1 L homeolog)
- slc2a1.S (solute carrier family 2 (facilitated glucose transporter), member 1 S homeolog)
